Organism: Homo sapiens
Source: Enrichr library Rare Diseases GeneRIF ARCHS4 Predictions
Set type: genes associated with a disease
Resource: https://www.ncbi.nlm.nih.gov/gene/about-generif

Genes (200):
CREG2, CASKIN1, UNC5A, SNAP25, ADAM11, FAIM2, CALM1, DNM1, GABBR1, BSN, SLC17A7, MAPK8IP2, PRKCB, CAMK2A, RUNDC3A, CADM3, ZER1, PPP2R2C, ATP2B2, SNCB, CHN1, CPLX2, ANKRD24, EPB41L1, ZNF365,
LYNX1, WBP2, PRRT1, GABRD, TCP11L2, JPH3, SNCA, BPGM, CDK5R2, THRA, KIAA0513, YOD1, SERPINI1, SMIM43, FECH, SYN2, NRGN, CCK, CEND1, PNMA3, OLFM1, ADIPOR1, KIF3C, SYN1, DYNLL1,
GDI1, SCAMP5, DDN, KCNJ9, KCNJ4, SV2B, BNIP3L, THY1, OAZ1, RPH3A, SLC25A39, RIOK3, KCNA2, B3GAT1, LGI3, AK5, SYNGR1, MKRN1, MAP1A, NAPB, KCNH3, POLR2E, GABRA1, OR2W3, RP5-1187M17.10,
FKBP8, UBB, APBB1, PACSIN1, DNAJC6, KCNS1, NPTXR, SYP, SLC6A17, PSD, CAMKK2, DLG4, CHD5, CAMK2B, DCAF12, CALY, MAPK8IP1, MAP3K10, SPTBN4, ADGRB2, STXBP1, STRADB, TUBB4A, SNPH, PHYHIP,
VAMP2, SYT1, SLC25A37, NDRG4, KIF1A, SLC22A17, CPLX1, SYNPR, ATP2B3, TMEM151B, FBXL16, TMEM151A, ATP1A3, DMTN, RNF10, PHF24, NGEF, KIF5A, PNMA8B, GRIN1, GNAO1, SLC12A5, MAPRE3, KCNC2, KCNQ2,
TENT5C, FAM163B, CA11, PPP3R1, TPPP, UNC13A, SV2A, ATP6V1E1, MTURN, CLIP3, TMEM130, CDIP1, HPCA, NCS1, SEPTIN5, TOLLIP, SNAP91, PRKCG, MBNL3, DKK3, PEX5L, PTPN5, HCN2, GUK1, TRIM58,
STX1B, SMIM10L2B, CNTNAP1, NME1, AP2M1, EPB41, RNF11, TMEM59L, ATP6V0E2, RAB3A, RAB6B, NCDN, CHRM1, RAPGEF4, SYNGR3, ASPNAT, PIP4K2A, RAP1GAP, HPCAL4, SLC6A7, MBP, IDS, BCL2L1, SLC1A2, KCNT1,
PPP2R5B, DIRAS2, CALM3, AGAP2, DLGAP1, EHD3, GYPC, MARCHF8, PRKAR1B, YWHAH, QDPR, CPNE6, NRXN2, BRSK1, CABP1, STX1A, VSNL1, RIMS3, ATP5MC1, SLC8A2, DRP2, PDZD4, PCDHGC5, PLEKHB1, SULT4A1

Gene list: Blepharospasm
